Relations of Homo sapiens RGL1 in MSigDB transcription factor motif sets, through Pathway Commons

RGL1 has its expression controlled by ARNT; EGR1; EGR2; EGR3; FOXN1; GABPB1; HNF1A; LEF1; MAX; MAZ; MEF2A; MYC; NFIL3; NRF1; POU2F1; RFX1; SP1; SREBF1.